Organism: Homo sapiens
Source: ChEA3 tissue library, upper GI
Content: genes co-expressed with the factor in samples of this tissue

Co-expressed genes (300):
CD44, YWHAZ, WARS1, SLC7A5, TRIB3, ASS1, TP63, TMEM250, ITGA6, COL17A1, PSAT1, SERPINB5, BNC1, GJA3, SNX5P1, STK24P1, RP11-146E13.5, JAG1, TNS4, AC005336.4, SACK1H, PABPC1, RP4-734P14.4, IRAK1, KRT8P18,
AEN, EMX1, MARS1, KLRG2, RP11-630I5.1, PRNP, IFNL1, CCDC71, GPC1, PLXNA1, SRXN1, ASS1P11, ELF4, TMED10P2, B4GALT5, MCL1, WDR45BP1, EIF4A1P4, SHMT2, PSME2P2, ATP1A1, OASL, CDH3, GJB3, GARS1,
RP3-323B6.1, KRT17P3, RP11-262H14.5, RPSAP63, TVP23C-CDRT4, SLC1A5, PAX7, MMP14, POTEF, TEX19, SNRPFP1, RP11-815J4.7, DDX60, RP11-989E6.13, GAPDHP62, RPL4P1, KRT5, YWHAZP4, FAM53A, TKT, RSU1P1, RP11-104D3.2, VAX2, XPOT, AL021546.6,
DLST, IRX4, RP11-216L13.17, UCN2, POM121, SPHK1, FGFBP1, TSSK6, SUMF2, HK2P1, WNT7B, ULBP3, CTB-162E12.1, PCK2, ASS1P9, MMP1, MYOF, PLEC, PGK1P2, CHMP4B, TTLL12, RP11-317N8.4, RPS6KA4, SUMO1P3, HNRNPA3P12,
ARTN, TPD52L2, YWHAG, ATP2A2, LLFOS-48D6.2, AC002310.11, SLC3A2, ANKRD52, EIF4G1, RP11-343C2.11, RPL7AP58, TGFA, UBQLN1, NACC1, SLC7A1, MTSS2, SCDP1, SCD, RP11-382M14.1, SLC38A2, AARS1, RPL7A, KRT8P13, TSSK5P, EEF1A1P34,
PADI3, CTD-2033A16.2, ADORA2B, ASNS, LAP3P2, EIF4A1P10, ANXA2P1, RP11-61N20.3, EEF1A1P2, PKDREJ, GLUD1, KCNJ5-AS1, PCSK9, DDX21, RP11-244F12.1, YWHAZP2, NSUN2, HOXD13, TBL1Y, MICALL1, EGFR, RPL13P, RP11-280O24.3, ITGB4, UBE2SP1,
PSMC1P2, SSU72L2, PKP1, ITPRID2, FOSL1, HNRNPA1P32, SLC39A1, ACTG1P23, PLS3, BTBD10P1, ACTBP2, HELZ2, FERMT1, ACTBP6, HSPD1P5, ANXA2P3, ACTG1P11, ACTG1P2, MTHFD2, LTBR, KRT8P9, ZNF768, TNFRSF12A, RP11-494M8.1, SLC9A3P2,
LAMB3, LAMA3, KRT8P20, ADGRG1, RP11-274B21.4, NGEF, PLAU, LMNA, HOXD11, KRT17P6, HSPE1-MOB4, ACTB, AJUBA, XRCC6P5, CNN2P4, IQCJ-SCHIP1, CAPN1, STARD7, EIF4A1, ALG1L6P, THBS1, XXBAC-BPG246D15.9, UBQLN4P1, CDC25B, ACTG1P15,
ISG15, DUSP5P1, OAS3, ARHGDIA, RCC2, KRT8P14, ANXA8, GART, MMP10, SSU72L5, APH1A, HMX1, THBD, NECAB2, WNT10A, RP11-193H5.2, NEK2P4, RP11-700P18.1, NRG1, KRT76, ASNSP1, EIF4G2, YTHDF1, KRT8P7, ACTBP1,
CCT5, RPL4, UTP4, LY6E, EIF4A1P5, DDX3Y, AHCY, RPS2P5, SSTR5, FIBCD1, VAV2, EIF3B, MYO1E, CDK7P1, EIF5AP4, KRT8P48, MYBBP1A, UGT1A3, CTD-2135J3.4, RAPGEF1, JUP, MSN, WNT3A, LGALS3BP, EIF4H,
SLC16A1, FZD6, ST6GALNAC2, PDLIM1P1, ATF4, KRT9, VSTM5, SETP14, EIF3FP3, ILRUN, MYH9, HMGA1P1, PEDS1-UBE2V1, SH2D2A, PRPS1P2, NONO, CAV1, ALX4, IARS1, PPAN-P2RY11, RP11-512M8.5, GALNT14, RP11-500M8.7, CGB8, ACTG1P19,
SNRPGP2, SREBF1, F3, G6PD, TEKTIP1, GTF3C4, CTSZ, FSCN1, ATXN2L, EPHA2, IGFBP6, NOLC1, EEF1A1P16, ENTPD7, DIAPH1, RANGAP1, PWP2, SENP3, ISY1-RAB43, KHSRPP1, RP11-108O10.8, YWHAZP6, RRAS2, VDR, BCAP31

Transcription factor: MYC (MYC proto-oncogene, bHLH transcription factor)
